# DUOX2

Organism: Homo sapiens
Source: Harmonizome dataset Pathway Commons Protein-Protein Interactions
Set type: interacting protein
Association: protein-protein associations from low-throughput or high-throughput protein-protein interaction data
Measurement: association by data aggregation

dual oxidase 2. The protein encoded by this gene is a glycoprotein and a member of the NADPH oxidase family. The synthesis of thyroid hormone is catalyzed by a protein complex located at the apical membrane of thyroid follicular cells. This complex contains an iodide transporter, thyroperoxidase, and a peroxide generating system that includes this encoded protein and DUOX1. This protein is known as dual oxidase because it has both a peroxidase homology domain and a gp91phox domain. [provided by RefSeq, Jul 2008] (NCBI Entrez Gene Database, 50506)

Genes (1):
TXNDC11

Link: http://www.ncbi.nlm.nih.gov/gene/50506
